Disease: maturity-onset diabetes of the young type 1
Species: Xenopus laevis
Database: Alliance of Genome Resources disease annotations
Description: A maturity-onset diabetes of the young that has material basis in mutation in the HNF4A gene on chromosome 20.
Identifier: DOID:0111099
Synonyms: Diabetes Mellitus Type 2; Mild Juvenile Diabetes Mellitus; MODY1; MODY, Type 1
Parent terms: is a maturity-onset diabetes of the young
Evidence codes: IEA electronic annotation

Associated genes (2):
- hnf4a.L (hepatocyte nuclear factor 4 alpha L homeolog): implicated via orthology, IEA based on HNF4A (Hsa)
- hnf4a.S (hepatocyte nuclear factor 4 alpha S homeolog): implicated via orthology, IEA based on HNF4A (Hsa)
